HEY1
Homo sapiens, miEAA, NPInter mature

microRNAs (101):
hsa-miR-1178-3p, hsa-miR-1207-3p, hsa-miR-1228-3p, hsa-miR-1261, hsa-miR-1264, hsa-miR-1276, hsa-miR-1284, hsa-miR-129-1-3p, hsa-miR-129-2-3p, hsa-miR-1290, hsa-miR-1298-5p, hsa-miR-140-3p, hsa-miR-145-3p, hsa-miR-146a-3p, hsa-miR-147b-3p, hsa-miR-148b-3p, hsa-miR-154-3p, hsa-miR-182-3p, hsa-miR-1827, hsa-miR-183-3p, hsa-miR-185-3p, hsa-miR-186-3p, hsa-miR-196a-3p, hsa-miR-205-5p, hsa-miR-21-3p,
hsa-miR-2115-3p, hsa-miR-223-3p, hsa-miR-24-2-5p, hsa-miR-29a-3p, hsa-miR-300, hsa-miR-302b-3p, hsa-miR-302d-3p, hsa-miR-30b-3p, hsa-miR-3130-3p, hsa-miR-3133, hsa-miR-3163, hsa-miR-3166, hsa-miR-3168, hsa-miR-3173-3p, hsa-miR-3180-3p, hsa-miR-3198, hsa-miR-320a-3p, hsa-miR-320b, hsa-miR-320c, hsa-miR-320d, hsa-miR-34a-3p, hsa-miR-34c-3p, hsa-miR-362-3p, hsa-miR-373-3p, hsa-miR-381-3p,
hsa-miR-4266, hsa-miR-4268, hsa-miR-4274, hsa-miR-4275, hsa-miR-4277, hsa-miR-4282, hsa-miR-4311, hsa-miR-432-3p, hsa-miR-4330, hsa-miR-4429, hsa-miR-449a, hsa-miR-449b-3p, hsa-miR-452-3p, hsa-miR-455-3p, hsa-miR-488-3p, hsa-miR-491-3p, hsa-miR-495-3p, hsa-miR-500a-3p, hsa-miR-501-3p, hsa-miR-502-3p, hsa-miR-503-3p, hsa-miR-505-3p, hsa-miR-511-5p, hsa-miR-513a-3p, hsa-miR-520g-3p,
hsa-miR-520h, hsa-miR-548c-3p, hsa-miR-548m, hsa-miR-548t-5p, hsa-miR-551b-3p, hsa-miR-554, hsa-miR-578, hsa-miR-583, hsa-miR-586, hsa-miR-616-3p, hsa-miR-630, hsa-miR-650, hsa-miR-656-3p, hsa-miR-670-5p, hsa-miR-7-1-3p, hsa-miR-7-2-3p, hsa-miR-762, hsa-miR-769-3p, hsa-miR-888-3p, hsa-miR-890, hsa-miR-9-3p, hsa-miR-924, hsa-miR-935, hsa-miR-940, hsa-miR-944,
hsa-miR-95-3p
